# Hr4 (Hormone receptor 4)

Organism: Drosophila melanogaster
Source: GTRD 18.06
Method: at least one ChIP-seq meta-cluster of the factor in the promoter, -1000 to +100 bp from the transcription start site

Bound genes (1139):
CG8034, CG4497, bbx, CG44040, asRNA:CR43257, CG17104, cpo, spi, mxc, CG13390, brk, Mgstl, CG8142, CG3009, lncRNA:CR44546, SMC6, CG3919, CG34056, CG11635, CG13531, asRNA:CR44512, CG5254, Uros1, CG10804, Osi24,
P5CDh1, amon, asRNA:CR44169, Dp, Faf2, whd, CBP, loj, CG11309, Stt3A, zf30C, CG18428, orb2, pdgy, pes, NimC4, Treh, Hex-A, CG14269, CG1888, CG42693, CenG1A, Prp31, rdgC, Acat1,
wnd, CG4101, CG15861, CG10702, CG8046, Tob, CG42394, Fem-1, CG13038, tpr, lncRNA:CR44365, lncRNA:CR43144, CG3071, fzr, Kank, Cp190, dpr14, Trmt6, FBgn0259700, gce, Gmd, CG8132, Cad89D, ed, tRNA:Asp-GTC-1-4,
Tbc1d22, CG2258, Pfrx, Rab5, spidey, prage, TRAM, CG7943, CG13931, ClC-a, CHES-1-like, Aef1, CG5693, dod, lncRNA:CR45113, Cchl, dpr20, gw, GrlHz, CG30349, gro, row, CG10747, CG32022, CG10237,
CG18094, CG8788, Dys, Phlpp, TP53INP, CG17834, HmgZ, CG14757, CG1607, CG9815, Rrp40, CG7556, Hem, phr6-4, CG10343, Chd1, spri, CG9801, CG16700, Phyhd1, Nup35, CG10383, CG6276, Icmt, ft,
Hsdl2, Rab9Fb, eIF2Bbeta, Hat1, Naxd, CG7632, l(2)gd1, CG7394, Mal-A5, fray, Ent2, tRNA:Val-TAC-1-1, Cul5, CG5989, FBgn0265191, lncRNA:CR46219, CG12118, CG9981, lncRNA:CR44091, nebu, SAK, Chro, CG13016, CG45064, C1GalTA,
SkpA, stwl, Ac13E, CG5885, sw, CHMP2B, ZnT77C, CG34375, sut1, pre-mod(mdg4)-W, CG1785, CG18418, Actn, CAP, Su(P), CG7789, Smyd3, chb, Pgm1, CG31689, lncRNA:CR45754, CG7183, CG32687, CG42808, mir-2491,
Doa, C3G, betaggt-I, CG12935, tRNA:His-GTG-1-2, CG43658, Golgin245, Tina-1, Pld3, IntS6, Gapdh2, DhpD, CG34195, wtrw, CG32573, Dtwd2, CG7330, mRpS2, Bem46, CG8892, CG3630, CAH3, Muted, CG12093, armi,
lncRNA:CR44096, Reps, Dph1, nej, U2af50, Best2, Tnpo-SR, Msh6, Idua, CG42336, sloth1, Mkk4, CG42784, E23, Vha100-2, Rnp4F, CG13933, E(spl)mdelta-HLH, Tsp3A, Syx1A, Rtel1, CG14968, Ac78C, CG33116, pre-mod(mdg4)-V,
Trp1, asRNA:CR45868, CG4297, Seipin, CG32512, Liprin-beta, Rtnl1, cmet, coro, Lon, CG7099, Msp300, CG7369, Flo2, CG11357, CG42526, CG5846, lncRNA:CR45906, Pis, PKD, CG5535, CG10602, stg, Mon1, RasGAP1,
Pdp, Cip4, Nrx-1, CG10194, pasi1, CG42524, CG3857, Mnat9, Amun, mRpS22, CG44286, lncRNA:CR45168, Fhos, HemK2, Gr32a, CG7950, CG42694, CG34206, lncRNA:Hsromega, pre-mod(mdg4)-X, CG4766, lncRNA:CR43704, CG13018, eIF4EHP, Cdk1,
Dpp10, CG2698, Snx21, AANATL7, px, Coq7, asRNA:CR44429, CR15345, Sk2, Smg5, Tmx3, CG2200, Atg7, FBgn0086031, XRCC1, CG42747, Hk, CG42268, Mer, ex, Moca-cyp, CG13876, lncRNA:CR43949, fl(2)d, lncRNA:CR44681,
Apoltp, RhoGAP19D, CG31431, lncRNA:CR45643, PGRP-LB, FBgn0266441, Ada3, Src64B, Myo10A, Hsc70-5, Sodh2, CG7656, sha, ATP8A, Ide, Argk1, GNBP2, Btk, asRNA:CR45928, FBgn0028336, CG3788, Hs3st-A, Pex11ab, eg, CG17982,
Rdh1, Mettl5, Xbp1, lncRNA:CR44149, Gyc76C, CG3552, CG10898, pbl, GCS2beta, CG4593, CROT, lncRNA:CR44503, GNBP3, mrt, CG9522, CadN, alphaCOP, scat, lncRNA:CR45306, ND-42, Fsn, Brf, cnn, Pbp95, CG15545,
CG9706, Cnx99A, Max, CG18622, CG44838, Cyp6u1, tank, CG13631, CG3638, nord, CG2772, Gmppa, Hmt4-20, tkv, elav, Mur2B, lncRNA:CR34046, htl, CG32032, usp, Atg8a, mRpS7, CG45065, lncRNA:CR46015, yki,
mRpL34, CG5555, Sobp, CG5131, Prx4, shop, CG32590, sls, lncRNA:CR43436, Moe, M6, ScpX, FBgn0086080, CG1812, Mtl, Polr3E, Bhmt, Bacc, CG31871, l(2)34Fd, CG13919, mRpS23, CG34417, CG1827, lncRNA:CR44537,
CG9147, CG17896, FBgn0019643, Hexo2, tapas, Lpin, Decay, Dsp1, PNPase, CG43736, CG14434, bves, pre-mod(mdg4)-C, MESR3, CG42240, Cht11, Sarm, Larp7, CG10660, RpL18A, CG4709, CG3603, RpL34b, fng, ReepA,
Kmn2, Ing5, AOX3, mRpL20, mRpL41, CG6511, eEF1alpha1, sea, PAN3, pyx, mgl, CG1792, fru, CG8854, Ddc, Rev1, CG13901, Cpr72Eb, CG10479, S6KL, unc-5, csw, bip1, lncRNA:CR43287, scaRNA:MeU5-C46,
Sou, GstD1, MICAL-like, mir-8, fs(1)h, Sema1a, EndoB, beta4GalNAcTB, CG43163, Tom7, MESR4, r2d2, CG31808, CG12194, SCOT, CG32243, Bicra, Dpit47, Xe7, CG34221, MFS18, lncRNA:CR43234, St2, CG4586, Mcm2,
CG9743, Ca-alpha1T, CG4496, CG8079, CG6330, Gpat4, lncRNA:CR44589, tRNA:Tyr-GTA-1-7, CG8578, tin, lncRNA:CR42794, Cow, RhoBTB, mthl5, p38a, Ptp36E, htk, lncRNA:CR45568, Poxm, RpS28b, APP-BP1, lncRNA:CR32636, CG46308, Sesn, CG14207,
CG43059, CG2841, DCP2, Hs2st, sloth2, Tcs5, CG9004, Atpalpha, Coq4, CG3792, lncRNA:CR45645, Alh, cm, CG32100, bowl, imd, CG8036, mir-9378, CG13689, lncRNA:CR44339, Dg, FBgn0033356, ben, CG6178, Tango2,
Tango10, shot, asRNA:CR44892, rgn, mrj, sty, CG42637, Ucp4A, pre-mod(mdg4)-U, Cyp310a1, SsRbeta, CG1227, CG34310, CG10694, CG7328, CG33514, mlt, CG2811, Karl, asRNA:CR44031, Tsp42Eg, CG10376, Nepl20, Gint3, MYPT-75D,
CG11267, CG10802, mRpS6, lncRNA:CR44651, Ptpmeg, ph-p, twz, CG10324, CG13082, CG7182, EMC6, Mhcl, sti, CG5098, sff, Tpi, orion, Ino80, CG45544, Hrd3, eIF6, Eip75B, CG10165, Vps36, Gcn5,
lncRNA:CR45251, Reck, spn-A, FBgn0086022, deltaCOP, jigr1, Sqor, Dic1, LeuRS-m, Rad51D, Gdap2, cana, MESK2, CG15927, tRNA:Glu-CTC-3-1, Rpp14a, Pyroxd1, CG15237, Srp72, CG14567, Reph, CG32816, CG2246, temp, Ate1,
sick, sky, asRNA:CR43243, CG31176, Grx5, CG7737, CG31075, lncRNA:CR44337, Tsp42El, CG4338, MED15, aph-1, pnut, l(3)04053, asRNA:CR45999, CG10628, CG12877, Tsp5D, lncRNA:CR45552, CG1620, Vinc, fws, Agpat1, Aptx, CG2608,
SLC5A11, Nadk1a, Fatp2, Pgm2a, Lamtor3, Sec6, MTF-1, sgg, Ran, CG8188, mnd, lncRNA:CR43650, sturkopf, bcd, Ufsp1, Tak1, CG8306, Obp83g, Syx4, CngA, AnxB10, msi, CG17597, mars, Golgin97,
raptor, RanGAP, lncRNA:CR44609, Bdp1, lncRNA:CR32660, CG15784, Acn, tral, pont, fw, asRNA:CR45281, anox, Taf5, asRNA:CR44996, Ldh, cry, CG43102, ear, CG3032, CG34377, Fur2, SNF4Agamma, CG4199, CG8100, asRNA:CR45682,
CG14947, Cbs, pigs, asRNA:CR46145, CG12643, pod1, lncRNA:CR43434, FucTB, CG14853, RhoGAP71E, MED30, lama, lncRNA:CR44713, RhoGAP16F, CG5541, SCCRO3, mRpL23, Wdr37, Ugt50B3, CG6565, Ctf4, brwl, pre-mod(mdg4)-Y, CG5758, CG10435,
CG6231, IntS11, CG11857, lncRNA:CR44587, rt, Eip63F-1, mRpL24, lncRNA:CR44421, Mad, Rme-8, CG16721, GAPcenA, CG31174, CG43783, asRNA:CR45108, Keap1, Cnep1r2, CG4658, CG2930, RapGAP1, magu, lncRNA:CR44547, CG2816, PIG-G, eIF5B,
CG13501, cmb, CG1208, sm, CG10338, CG8320, lncRNA:CR44867, AsnS, CG6204, Snapin, CG12268, Bulli, asRNA:CR45827, RabGGTa, asRNA:CR46044, lin-52, subdued, CG4042, ERR, Polr2H, for, pico, OtopLa, CG1236, Msr-110,
CG13126, Dus2, alt, Dh31-R, CG8419, Ttc19, CG4860, CG7720, Neurochondrin, Lip4, barc, CG34038, yin, CG12730, CG10433, CG10984, tyn, X11Lbeta, tRNA:Gln-TTG-2-1, Fntb, Cdk12, CG3587, Spn27A, unc-119, Cen,
CG10147, Rab39, Glut1, mRpS10, tamo, sNPF, tacc, Top1, sp3, CG10527, lncRNA:CR34335, AMPdeam, Cpr50Ca, CG1275, CG4558, lncRNA:CR45721, Srpk79D, IFT46, CG11378, aru, Herc4, lncRNA:CR44498, CG33946, CG8067, ITP,
asRNA:CR44124, fliI, Obp99b, Hr96, Pak, by, CG31778, CG32085, MFS10, Sirt6, Svil, ebd2, CG11191, CG14636, CG13339, CG32767, FBgn0266526, tRNA:His-GTG-1-3, tsu, Fkbp14, mal, CG2617, CG2100, Hsp27, CG1971,
CG6927, lncRNA:CR44723, CG34398, Oxp, papi, CG3860, Pgk, CCT3, RecQ5, ninaG, trio, CG6415, CG5003, lncRNA:CR44709, lncRNA:flam, Jheh1, Exn, Gs2, CG15172, CG17294, Art3, CG5721, lncRNA:CR42862, Wdr24, Atet,
lncRNA:CR44810, prtp, tRNA:Tyr-GTA-1-8, cnc, Fer2LCH, RnrS, CG31789, Gga, Dp1, CG30403, CG31807, CG6282, CG13193, Hpf1, mtd, egl, Gk2, CG13737, smg, CG5611, Samuel, PTPMT1, CG7071, chas, Piezo,
cib, Pde6, pre-mod(mdg4)-AE, Adck1, sqh, CG30411, CG42233, CG3961, Ugalt, dlp, PIG-Q, CR14033, CG17121, svr, app, CG8490, Glys, CG1662, shep, tth, CG3655, asRNA:CR44340, slv, CG14502, Pal2,
lncRNA:CR44584, Fbxl4, par-6, CG3091, Elp6, CG4313, CG32176, lncRNA:CR44936, FBgn0266452, CG15717, Hers, RpL23, CG5112, CG3823, CG15771, CG7988, CG8004, GstT4, toc, cu, CG2004, Timp, Klc, alc, CG15019,
CG9921, RPA1, lncRNA:CR44222, CG8531, E(z), CG14100, CG11151, Lmpt, pre-mod(mdg4)-AB, SerRS, CG10555, CG4829, Irbp18, PlexA, CG17778, CG11247, Mrtf, Ype, CG9948, IleRS, Paics, Inx2, alien, chn, CG3770,
wrd, PIG-F, skd, lncRNA:CR45984, CG7694, His3.3B, Gk1, Atg18a, CG17726, Rsbp15, lncRNA:CR31044, ArgRS, Elp5, Cht7, Hmg-2, Sptr, tty, Pdss2, dlg1, Obp83cd, CG11710, Cyp6a2, CG7453, CG15628, Blos3,
lncRNA:CR43963, Mec2, FBgn0032361, CG11899, CG9471, qsm, CG10175, CG5910, tst, Setd3, brm, Etfb, Kal1, Gnpat, CCT8, CG13058, Atg2, LRP1, CG7536, FBgn0050497, l(3)72Dn, Nep1, Hsl, heca, GstE13,
snoRNA:Psi18S-1347a, Dus3, FBgn0053199, Gfat2, Dyro, CG17075, Ptpmeg2, frc, CG10077, Idh3g, CG9498, CG1602, CG7668, ZnT63C, lncRNA:CR44619, pre-mod(mdg4)-AD, Ssl1, Usp30, FBgn0036999, Rs1, moody, trol, CG7044, CG10413, Rpn5,
SP2353, SLIRP1, sds22, CG4598, lncRNA:CR43837, Rgl, CG1907, CG17260, Arl1, org-1, CG12316, jbug, lolal, swa, Pex6, CG14627, CG34126, Acsf2, CG3309, CG42374, CG13073, CG3625, CG31038, RluA-1, DNaseII,
Nepl19, TAF1C-like, LamC, CG32115, REPTOR, lncRNA:CR45399, Try29F, l(1)G0320, CG30440, tmod, FBgn0264816, tnc, Grip71, Gprk2, CG4991, FBgn0265180, ACOX1, CG33229, CG6770, CG14079, js, CG10584, Mob2, ds, bbg,
CG42306, CG11964, ND-ASHI, Hnf4, CG5953, CG4743, RIC-3, Acbp1, CG34231, GIIIspla2, CG5757, CG18661, ver, CG1635, Herp, Neurl4, Sptz, pre-mod(mdg4)-E, lncRNA:CR43716, Hap40, lncRNA:CR46061, Cpsf100, pyd, JMJD6, Rtca,
CG13887, CG1142, NK7.1, SLIRP2, Atg17, RpL32, Fbw5, spir, Sans, grp, GNBP1, CG3437, Eno, CG30373, Kah, Reg-5, spoon, conv, Fer1HCH, asRNA:CR44431, Coq3, PolD2, Fmo-2, CG42353, Traf6,
asRNA:CR46082, CG9399, CG31886, lncRNA:CR45650, CG42512, ASPP, dnc, lncRNA:CR42657, Zfrp8, RhoGDI, CG10467, chif, rdog, sdk
